axonal defasciculation
Caenorhabditis elegans, Gene Ontology annotations

Separation of axons away from a bundle of axons known as a fascicle.

Identifier: GO:0007414
Parent terms: is a neuron recognition; part of axon development
Aspect: biological process
Evidence codes: IMP mutant phenotype

Genes annotated directly (1):
- epi-1 (Laminin-like protein epi-1): involved in, IMP PMID:9165130
